positive regulation of metanephric glomerulus development
Bos taurus, Gene Ontology annotations

Any process that increases the rate, frequency or extent of metanephric glomerulus development, the progression of the metanephric glomerulus over time from its initial formation until its mature state. The metanephric glomerulus is a capillary tuft surrounded by Bowman's capsule in nephrons of the vertebrate kidney, or metanephros.

Identifier: GO:0072300
Parent terms: is a positive regulation of metanephros development; is a regulation of metanephric glomerulus development; is a positive regulation of glomerulus development
Regulates: positively regulates metanephric glomerulus development
Aspect: biological process
Evidence codes: IEA electronic annotation

Genes annotated directly (1):
- RET (ret proto-oncogene): involved in, IEA
